Enterococcus faecalis V583: curated Gene Ontology annotations
Source: UniProt-GOA
Evidence codes: EXP inferred from experiment; IC inferred by curator; IDA direct assay; IEP expression pattern; IMP mutant phenotype; IPI physical interaction; ISS sequence or structural similarity

extracellular region (cellular component, GO:0005576)
- gelE (Gelatinase): located in, EXP PMID:17261598
- hylA (Polysaccharide lyase 8 family protein HylA): located in, IC PMID:38842305
- liaX (Putative adhesin domain-containing protein LiaX): located in, EXP PMID:31818937
- hylB (Hyaluronate lyase HylB): located in, IC PMID:38842305

plasma membrane (cellular component, GO:0005886)
- liaX: located in, EXP PMID:31818937

protein-DNA complex (cellular component, GO:0032993)
- ccpA (Catabolite control protein A): part of, IMP PMID:21989394

3-dehydroquinate dehydratase activity (molecular function, GO:0003855)
- aroD (3-dehydroquinate dehydratase): enables, IDA PMID:25072253

DNA-binding transcription repressor activity (molecular function, GO:0001217)
- ccpA: enables, IMP PMID:21989394

L-dopa decarboxylase activity (molecular function, GO:0036468)
- tdc (L-tyrosine decarboxylase): enables, IDA PMID:30659181

NAD+ nucleosidase activity (molecular function, GO:0003953)
- tcpF (NAD(+) hydrolase TcpF): enables, IDA PMID:29395922

O-succinylbenzoate synthase activity (molecular function, GO:0043748)
- menC (o-succinylbenzoate synthase): enables, EXP PMID:24872444

UDP-N-acetylglucosamine 1-carboxyvinyltransferase activity (molecular function, GO:0008760)
- murA1 (UDP-N-acetylglucosamine 1-carboxyvinyltransferase 1): enables, EXP PMID:40272164
- murA2 (UDP-N-acetylglucosamine 1-carboxyvinyltransferase 2): enables, EXP PMID:22290954; enables, EXP PMID:40272164

agmatine deiminase activity (molecular function, GO:0047632)
- aguA (Putative agmatine deiminase): enables, EXP PMID:17028272

amino acid binding (molecular function, GO:0016597)
- egtUBC (Probable ergothioneine transporter EgtUBC): enables, IDA (has input ergothioneine) PMID:36481738

carbon-oxygen lyase activity, acting on polysaccharides (molecular function, GO:0016837)
- hylA: enables, IDA PMID:38842305

chitin binding (molecular function, GO:0008061)
- EF_0361 (Chitinase): enables, IDA PMID:22210154
- EF_0362 (Lytic chitin monooxygenase): enables, IDA PMID:22210154

chitinase activity (molecular function, GO:0004568)
- EF_0361: enables, IDA PMID:22210154

chondroitin AC lyase activity (molecular function, GO:0030341)
- hylB: enables, IDA PMID:38842305

copper ion binding (molecular function, GO:0005507)
- EF_0362: enables, IDA PMID:24828494

endochitinase activity (molecular function, GO:0008843)
- EF_0361: enables, EXP PMID:22210154

enoyl-[acyl-carrier-protein] reductase (NADH) activity (molecular function, GO:0004318)
- fabI (Enoyl-[acyl-carrier-protein] reductase [NADH] FabI): enables, ISS

glutamate racemase activity (molecular function, GO:0008881)
- murI (Glutamate racemase): enables, EXP PMID:18614367; enables, EXP PMID:17568739

glycerol kinase activity (molecular function, GO:0004370)
- glpK (Glycerol kinase): enables, ISS

guanine phosphoribosyltransferase activity (molecular function, GO:0052657)
- hpt (Hypoxanthine-guanine phosphoribosyltransferase): enables, ISS

hyaluronate lyase activity (molecular function, GO:0030340)
- hylB: enables, IDA PMID:38842305

hypoxanthine phosphoribosyltransferase activity (molecular function, GO:0004422)
- hpt: enables, ISS

identical protein binding (molecular function, GO:0042802)
- murI: enables, IPI with UniProtKB:Q836J0 PMID:17568739

magnesium ion binding (molecular function, GO:0000287)
- EF_1511 (Hydrophobic dipeptide epimerase): enables, IDA PMID:22392983

monooxygenase activity (molecular function, GO:0004497)
- EF_0362: enables, IDA PMID:22210154

phosphatidylinositol-3,4,5-trisphosphate binding (molecular function, GO:0005547)
- tcpF: enables, IDA PMID:25369374

phosphatidylinositol-3,4-bisphosphate binding (molecular function, GO:0043325)
- tcpF: enables, IDA PMID:25369374

phosphatidylinositol-3,5-bisphosphate binding (molecular function, GO:0080025)
- tcpF: enables, IDA PMID:25369374

phosphatidylinositol-3-phosphate binding (molecular function, GO:0032266)
- tcpF: enables, IDA PMID:25369374

phosphatidylinositol-4,5-bisphosphate binding (molecular function, GO:0005546)
- tcpF: enables, IDA PMID:25369374

phosphatidylinositol-4-phosphate binding (molecular function, GO:0070273)
- tcpF: enables, IDA PMID:25369374

phosphoenolpyruvate-protein phosphotransferase activity (molecular function, GO:0008965)
- ptsI (Phosphoenolpyruvate-protein phosphotransferase): enables, ISS

protein binding (molecular function, GO:0005515)
- liaX: enables, IPI with UniProtKB:P49913 PMID:31818937

protein histidine kinase activity (molecular function, GO:0004673)
- vanSB (Sensor protein VanSB): enables, EXP PMID:10463151

protein serine kinase activity (molecular function, GO:0106310)
- ireK (Serine/threonine protein kinase IreK): enables, EXP PMID:37517789

putrescine carbamoyltransferase activity (molecular function, GO:0050231)
- ptcA (Putrescine carbamoyltransferase): enables, EXP PMID:17028272; enables, EXP PMID:22363663; enables, EXP PMID:4621632

racemase and epimerase activity (molecular function, GO:0016854)
- EF_1511: enables, IDA PMID:22392983

transcription cis-regulatory region binding (molecular function, GO:0000976)
- ccpA: enables, IMP PMID:21989394

tyrosine decarboxylase activity (molecular function, GO:0004837)
- tdc: enables, IDA PMID:30659181

3,4-dihydroxybenzoate biosynthetic process (biological process, GO:0046279)
- aroD: involved in, IDA PMID:25072253

L-dopa catabolic process (biological process, GO:0120575)
- tdc: involved in, IDA PMID:30659181

NAD+ catabolic process (biological process, GO:0019677)
- tcpF: involved in, IDA PMID:29395922

chitin catabolic process (biological process, GO:0006032)
- EF_0361: involved in, IDA PMID:22210154
- EF_0362: involved in, IDA PMID:22210154

chondroitin sulfate proteoglycan catabolic process (biological process, GO:0030207)
- hylB: involved in, IDA PMID:38842305

fatty acid elongation (biological process, GO:0030497)
- fabI: involved in, ISS

glycerol metabolic process (biological process, GO:0006071)
- glpK: involved in, ISS

membrane organization (biological process, GO:0061024)
- liaX: involved in, IMP PMID:31818937

negative regulation of DNA-templated transcription (biological process, GO:0045892)
- ccpA: involved in, IEP PMID:21989394

negative regulation of MyD88-dependent toll-like receptor signaling pathway (biological process, GO:0034125)
- tcpF: involved in, IDA PMID:25369374

peptide metabolic process (biological process, GO:0006518)
- EF_1511: involved in, IDA PMID:22392983

phosphatidylglycerol metabolic process (biological process, GO:0046471)
- liaX: involved in, IMP PMID:31818937

response to antibiotic (biological process, GO:0046677)
- liaX: involved in, IMP PMID:31818937
